Elapsoidea nigra: curated Gene Ontology annotations
Source: UniProt-GOA
Evidence codes: ISS sequence or structural similarity

mitochondrial inner membrane (cellular component, GO:0005743)
- MT-CYB (Cytochrome b): located in, ISS
